Organism: Homo sapiens
Source: Gene Ontology annotations
Aspect: biological process
Evidence codes: IEA electronic annotation

Genes annotated directly (1):
- BAP1 (BRCA1 associated deubiquitinase 1): involved in, IEA

GO term: thrombocyte differentiation
The process in which a relatively unspecialized myeloid precursor cell acquires the specialized features of a thrombocyte, a nucleated cell found in all vertebrates but mammals involved in hemostasis.
Identifier: GO:0002574
Parent terms: is a myeloid cell differentiation
